Organism: Homo sapiens
Source: Harmonizome dataset TISSUES Text-mining Tissue Protein Expression Evidence Scores
Set type: tissue
Association: protein-tissue associations from automated text-mining of biomedical literature
Measurement: association by text-mining

Genes (107):
ABCB4, LAPTM4B, SCAMP1, BANF2, FCGBP, UCHL1, MACC1, CDH13, CKS2, NLK, IL32, LZIC, UBE2C, TRO, MGMT, CASP3, UHRF1, AHRR, ANXA5, HDGF, CCNB2, C19orf48P, WDR1, SNCG, PSME3,
PCBP1, NEDD4L, PSCA, PLAGL2, GGH, ASXL1, GDI2, AKT3, CDH1, EPHA2, PCNA, ITGA3, SST, ZFX, CLIC1, VEGFC, NEUROG1, MMP2, RIPK1, MLH1, AMACR, TIMP2, ANXA3, MTOR, BAX,
GLUD1, SSTR1, SKP2, TFPI2, SFRP1, HNRNPK, PROM1, RUNX3, MGAT5, PXN, MTDH, CUBN, BIRC5, ABCG2, ZEB1, MDK, AKT1, ARHGDIA, HPSE, S100A4, MMP9, EZH2, RPS6KB1, ATP2C1, TPI1,
CDKN2A, TP53, HMGA2, NFE2L2, KAT5, SP1, HDAC1, CCND1, CD44, CASP9, PGK1, NR1H4, BSG, GKN2, LRP2, BCL2L1, FOXM1, ETS1, CD24, COL18A1, AIFM1, GLI1, VEGFD, RAB1A, DPYD,
SMARCA2, PLAU, HBA1, HBA2, EZR, TYMP, CDX2

Set: gall bladder cancer cell
